18855877-TableS2
Homo sapiens, Harmonizome dataset GeneSigDB Published Gene Signatures

Study: PMID:18855877
Link: http://genesigdb.org/genesigdb/signaturedetail.jsp?signatureId=18855877-TableS2
Set type: PubMedID
Association: gene-PubMedID associations by PubMedID of publication reporting gene signature
Measurement: association by data aggregation

Genes (306):
ABCB4, ABHD2, ABI3BP, ABLIM1, ACKR4, ACSL5, ACVR1B, ADAMTS9, ADARB2, ADGRB3, ADIRF, AIF1, ALDH1A2, ALX4, AMBN, ANGPT1, ANKEF1, ARHGDIG, ATP10B, ATP1B1, AVL9, B3GALT1, B3GALT2, BCAT1, BCKDHB,
BGN, BICC1, BLTP2, BMP6, BPY2C, BRINP3, BTBD3, BTG4, C1QTNF3, CA2, CA5B, CAMK1D, CASR, CD1A, CD44, CD55, CD6, CDA, CDH10, CDH8, CER1, CFAP74, CHAD, CHRM3, CHRM5,
CHRNA6, CHTOP, CLCN3, CLOCK, COBLL1, COLGALT2, CORIN, CORO2B, CPD, CPE, CPNE3, CREB3L2, CRH, CRIM1, CSF1, CSN2, CSPG4, CTNND2, CYFIP2, CYP3A43, DACH1, DCUN1D4, DIS3, DKK1, DLGAP1,
DOCK5, DPP4, DPT, DTNA, DUSP4, EDDM3A, EDIL3, EEA1, EHBP1, ELAVL2, ELL2, EPB41L3, EPCIP, ERMP1, ETV1, FADS2, FGD6, FGF12, FGF14, FGL2, FHL1, FMOD, FRMD4B, FSCN3, FUS,
FUT6, GABRA1, GABRA4, GABRB1, GAD2, GAREM1, GCH1, GCLC, GDF5, GFAP, GH1, GLIPR1, GNA14, GNAO1, GNG7, GOLIM4, GOT2, GOT2P1, GPD1L, GPR12, GREB1L, GRIA3, GRIN2B, GULP1, HAPLN1,
HBEGF, HHIPL2, HNF4A, HPGD, HPSE2, HTR1D, HTR3A, HTR4, IFNA1, IGSF1, IL16, IL7R, KAT6A, KCNJ1, KCNJ12, KCNJ16, KCNMA1, KIR3DL2, KLHDC8A, KLHL2, KRT76, LAMC3, LCN1, LDAF1, LDOC1,
LEFTY2, LINC00472, LLGL1, LONRF3, LPCAT3, LPP, LRP1B, LRP5, LRP6, LSG1, LY75, LY9, LYST, MAN1A1, MAOA, MAP1B, MAP4K4, MAP7D3, MARCHF1, MBNL1, MBNL2, MC4R, MEIS3P2, MERTK, MMP16,
MPPED2, MTMR3, MYH1, MYOC, MYOZ3, MYRIP, NAT2, NDRG2, NDST3, NECTIN3, NEK7, NENF, NETO2, NIBAN1, NIPSNAP3B, NMB, NPAP1, NPR3, NRAP, NRIP1, NXPE4, OAT, OR1D2, OR5I1, P2RY14,
PAM, PART1, PCOLCE2, PDE3B, PDZRN4, PGAM2, PHKG1, PHLDA1, PID1, PIK3C2G, PLA2G4A, PLA2R1, PLN, PON3, PPARG, PPP1R3C, PPP2R3A, PPP4R3B, PRB2, PRB4, PRELP, PRG4, PRH2, PRKACB, PRKG2,
PTER, PTGS1, PTPN12, RABGGTB, RALYL, RAPGEF5, RASSF9, RCAN1, RCAN2, RCE1, RELN, RET, RGN, RIMS2, RIPK2, RNF130, RPS6KA6, RTN4, SCN2A, SCRG1, SECISBP2L, SEMA3C, SEMA3D, SERPINB10, SGCB,
SH3GL3, SKI, SLC14A1, SLC18A2, SLC19A3, SLC1A2, SLC44A1, SLC67A2, SMG5, SMR3B, SNCA, SNCG, SOD3, SOX5, SPANXA2, SPOCK3, SRD5A2, ST3GAL1, ST3GAL6, STAT4, STATH, SYBU, SYNJ1, SYNM, TAAR3P,
TANC2, TBC1D5, TBC1D8B, TBC1D9B, TENT5C, TFPI2, TGFA, TLR4, TLX3, TNFAIP3, TP63, TRIM3, TRIM9, TSR2, TTTY9A, TUBA3C, TYRP1, UPK3A, USP33, UST, VANGL1, VAV3, VCAN, WNT1, WNT2,
XDH, XK, ZBTB10, ZNF224, ZNF337, ZNF365
